Gene set: MP_INCREASED_NEUTROPHIL_CELL_NUMBER
Species: Mus musculus
Database: MSigDB 2026.2.Mm, Mammalian Phenotype Ontology
Description: greater than normal number of the immature or mature forms of a granular leukocyte that in its mature form has a nucleus with three to five lobes connected by slender threads of chromatin, and cytoplasm containing fine inconspicuous granules and stainable by neutral dyes
Exact source: MP:0000219

Members (370):
Lage3, Cxcr2, Ccr4, Flt3l, B4galt1, Id1, Fbn1, Cacybp, Dok7, Sec63, Gcnt1, Asah1, Spz1, Crppa, C2cd3, Abce1, Tnfrsf1a, Cd59a, Glrb, Akna, Timp1, Lgals9, C5ar2, Fbxl19, Irf4,
Sun1, Ptpn6, Cyp19a1, Aars2, Pias1, Gmds, Stim1, Cd82, Stk4, Ppbp, Prpf3, Kdm5a, Icam1, Foxn1, Hprt1, Fam3d, Unc13d, Il2ra, Mefv, Afap1l2, Nav2, Ldha, Phyh, Il6st, Syk,
Kcne1, Zrsr2, Gnpda1, Rtp3, Fes, Vps33a, Thbs1, Gpr137b, Smoc1, Epg5, Chordc1, Hif1an, Nexmif, Parp12, Irf8, Tagln2, Nagk, Gimap5, Lmod3, Inpp5k, Dsg3, Gsn, Diaph1, Il2rb, Esr2,
Rbp1, Cers1, Duoxa2, Retnlb, Nlrp3, Tnfaip8, Irak3, Lta, Chrna5, Zc3h12d, Lbr, Il10ra, Atp5mk, Col17a1, Rac2, Abcg1, Cd74, Il5, Prps1, Btc, Bscl2, Spr, Timd6, Clcnkb, Tmem121b,
Usp25, Was, Irag1, Wdr1, Zdhhc13, Plac8, Shisa6, Gfus, Plcl2, Gabarapl2, Nsun5, Zswim1, Stra6l, Zfpm1, Itgb2, Ajuba, Prkab1, Nos3, Rela, Yod1, Atn1, Eng, Il2rg, Fas, Usp54,
Fbxo36, Podxl2, Tnfrsf11a, Smpdl3b, St6gal1, Gata1, Tent5a, Fndc9, Ehmt1, Nrxn1, Nod2, Arhgap21, Lmbr1l, Timp2, Bcs1l, Col4a3, Ticam1, Sos1, Slc35c1, Emc8, Fkbp5, Klk4, Eef1d, Blnk, Prtn3,
Pbx4, Map3k9, Fnip1, Adora2a, Gm45837, Scarb2, Stat1, Nlrp1a, Ppm1n, Tcaim, Zfp36, Abcb4, Kmt2e, Wnt4, Abcc2, Socs3, Ltbp3, Hycc1, Cabp1, Itch, Slfn2, Epdr1, Mfsd1, Klhdc2, Bcr,
Plau, Ank1, Camsap3, Ciao2b, Zfp260, Ptch2, Gnai2, Spink5, Trio, Prex1, Xrcc5, Tnf, Pik3cd, Aqp1, Bach2, Defb3, Kcnj9, Fcgr3, Cdh5, Lpin3, Prkdc, Morc3, Col1a2, Clca1, Cyrib,
Iqce, Usp21, Ube2w, Dock2, Zdhhc12, Ache, Pank3, Nckap1l, Smad3, Armc2, Trib1, Slc7a7, Hr, Fam221a, Ociad1, Cdh10, Itgam, Ciz1, Cldn3, Dcc, Snd1, Dlgap2, Gcnt4, Adipor1, Il17b,
Commd9, Upf3b, Ier3, Cmklr1, Tlx1, Fhip1b, Lrrk1, Trex1, Pik3ap1, Bmal1, Notch3, Pik3cg, Lyn, Trim31, Dpp4, Zfp207, Kbtbd3, Nsg1, Sting1, Tet2, 1700016L21Rik, Ace2, Ly6a, Bnc1, Zc3h12c,
Apex2, Ugcg, Smc5, C4b, Pik3c2a, Tcim, Synpo2, Neil2, Smap1, Pkd1, Zbtb46, Sox21, Spred1, Apbb1ip, Fgfbp3, Coasy, Tbx20, Pomt1, Tti2, Sdc4, Selplg, Dcaf15, Acoxl, Ppp1r17, Sele,
Tor3a, Slc33a1, Pou2af3, Rnf149, Mgrn1, Nedd4l, Pilra, Brd9, Cdc42, Cilk1, Hirip3, Mir142hg, Ppp1r18, Mllt10, Kras, Il36rn, Camp, Ppp2r5c, Mllt6, Adgrl4, Metrn, Ptpn11, Bckdha, Cd300a, Tnip1,
Hddc2, Zfp474, B4galnt2, Phf8, Col4a5, Clec10a, Bahd1, Plce1, Slc11a1, Rasgrp1, Fut4, Jak3, Fzd9, C9orf72, Ikzf3, Selp, Arhgap25, Pou2af1, Peli1, Man2b2, Setx, Sart1, Setdb2, Rgl1, Gpr17,
Ptprc, Adipor2, Dnaaf9, Ccdc183, App, Mki67, Sh2b3, Fbxw8, Duox2, Pkhd1l1, Krt8, Sbf1, Sh3tc1, Mir223, Ing4, Spta1, Atp6v0d1, Pik3r5, Nalcn, Fam151b, Itgal, Ncoa2, Ppp4c, Inpp5d, Dclre1c,
Ubox5, Kmt2a, Agtrap, Ccl2, Lcn2, Sftpd, Pik3r6, Dtnbp1, Adamdec1, Slc13a3, Lepr, Fasl, Chia1, Spi1, Rap1gap, Cdhr3, Raf1, Npas2, Cyp1a1, Vtcn1
